Organism: Homo sapiens
Source: Enrichr library Rummagene kinases
Set type: gene sets mined from supplementary tables of open-access papers
Resource: https://rummagene.com/

Genes (61):
IFNA1, FGFR2, KIR3DP1, SULT1A4, IFNA7, KIR2DS5, NSMCE4A, SULT1A1, MYCN, KIR2DL5B, GGT3P, IL1R2, SULT1A2, KIR2DP1, KIR2DL1, KIR3DL2, IFNA16, FCGR2C, IER3IP1, ILF3, KIR2DL2, IFNA4, GGTLC2, IFNA6, GGTLC3,
KIR2DL4, GGT2P, SPAG11B, KIR3DS1, WDR37, IFNA5, KIR2DL5A, GGT1, IFNA21, NDUFB7, NR6A1, RNGTT, KIR3DL3, FCGR2A, PRKG1, PATZ1, KIR2DL3, KIR2DS1, GGTLC1, KIR2DS4, IFNA8, KIR2DS2, IFNA17, PADI4, IFNA14,
IFNA13, IFNA10, SPAG11A, N4BP2L1, KIR3DL1, KIR2DS3, SULT1A3, GLS, FCGR2B, IFNA2, APLP2

Gene list: PMC3470785-NIHMS377161-supplement-12.pdf-229-MAP2K5 MAP2K5
Study: PMC3470785
